Disease: spondylocarpotarsal synostosis syndrome
Species: Xenopus tropicalis
Database: Alliance of Genome Resources disease annotations
Description: A bone development disease that is characterized by postnatal progressive vertebral fusions frequently manifesting as block vertebrae, contributing to an undersized trunk and a disproportionate short stature, scoliosis, lordosis, carpal and tarsal synostosis, with club feet and a mild facial dysmorphism, and that has material basis in autosomal recessive inheritance of homozygous or compound heterozygous mutation in the filamin B (FLNB) gene on chromosome 3p14.3.
Identifier: DOID:0090116
Synonyms: congenital scoliosis with unilateral unsegmented bar; congenital synspondylism; SCT; SCT syndrome; spondylocarpotarsal syndrome; spondylocarpotarsal synostosis
Parent terms: is a autosomal recessive disease; is a scoliosis; is a synostosis; is a syndrome; is a Multiple Abnormalities
Evidence codes: IEA electronic annotation

Associated genes (2):
- LOC100485637 (myosin-7): implicated via orthology, IEA based on smyhc1 (Dre)
- flnb (filamin B): implicated via orthology, IEA based on FLNB (Hsa), Flnb (Mmu)
